Organism: Mus musculus
Source: Mouse Genome Informatics, Mammalian Phenotype annotations of single-gene genotypes
Further genes annotated only to more specific terms: 360

Genes whose perturbation gives this phenotype (19):
- Ngf (nerve growth factor): Ngf<tm1(NGF*)Cat>/Ngf<+> PMID:31685654
- Mecp2 (methyl CpG binding protein 2): Mecp2<tm1Bird>/Y PMID:18321864
- Tacr1 (tachykinin receptor 1): Tacr1<tm1Sph>/Tacr1<tm1Sph> PMID:9537323
- Pdyn (prodynorphin): Pdyn<tm1Ute>/Pdyn<tm1Ute> PMID:11222667
- Gria2 (glutamate receptor, ionotropic, AMPA2 (alpha 2)): Gria2<tm3.1Rsp>/Gria2<tm3.1Rsp> PMID:15541312
- Gpr149 (G protein-coupled receptor 149): Gpr149<tm1Yab>/Gpr149<tm1Yab>
- Dlg2 (discs large MAGUK scaffold protein 2): Dlg2<tm1Dsb>/Dlg2<tm1Dsb> PMID:12890763
- Rgs4 (regulator of G-protein signaling 4): Rgs4<tm1.1Jbr>/Rgs4<tm1.1Jbr> PMID:15870291
- Prx (periaxin): Prx<tm1Brp>/Prx<tm1Brp> PMID:10839370
- P2rx3 (purinergic receptor P2X, ligand-gated ion channel, 3): P2rx3<tm1Jwo>/P2rx3<tm1Jwo> PMID:11069182
- Pstpip2 (proline-serine-threonine phosphatase-interacting protein 2): Pstpip2<m1Bcs>/Pstpip2<m1Bcs> PMID:22646813
- Ccl2 (C-C motif chemokine ligand 2): Ccl2<tm1Rol>/Ccl2<tm1Rol> PMID:35775484
- Pomc (pro-opiomelanocortin-alpha): Pomc<tm1Low>/Pomc<tm1Low> PMID:8633004
- Gabbr2 (gamma-aminobutyric acid type B receptor subunit 2): Gabbr2<tm1Bet>/Gabbr2<tm1Bet> PMID:15240800
- Mc1r (melanocortin 1 receptor): Mc1r<e>/Mc1r<e> PMID:15994880
- Oprm1 (opioid receptor, mu 1): Oprm1<tm2.1Loh>/Oprm1<tm2.1Loh> PMID:12525693
- Oprl1 (opioid receptor-like 1): Oprl1<tm1Hta>/Oprl1<tm1Hta> PMID:9155012
- Homer1 (homer scaffolding protein 1): Homer1<tm1Kino>/Homer1<tm1Kino> PMID:19265511
- Slc12a5 (solute carrier family 12, member 5): Slc12a5<tm1Tjj>/Slc12a5<tm1Tjj> PMID:11395011

Phenotype: abnormal touch/nociception
change in the ability to sense contact with objects or in the ability to sense pain, most often registered by mechanoreceptors in the skin and mucous membranes
Identifier: MP:0001968
Synonyms: touch/nociception abnormalities; touch/nociception defects
Parent terms: is a abnormal sensory capabilities/reflexes/nociception
Child terms with annotated genes: abnormal pain threshold (271); abnormal thermal nociception (170); abnormal mechanical nociception (38); abnormal chemical nociception (43); abnormal nociception after inflammation (43); analgesia (4); abnormal response to tactile stimuli (150)
